Recruitment of mitotic centrosome proteins and complexes
Rattus norvegicus, Reactome, Enrichment Map gene sets

Identifier: R-RNO-380270.1
Note: members projected from human orthologs

Genes (76):
Actr1a, Akap9, Alms1, Ccp110, Cdk1, Cdk11b, Cdk5rap2, Cep131, Cep135, Cep152, Cep164, Cep192, Cep250, Cep290, Cep41, Cep43, Cep57, Cep63, Cep70, Cep72, Cep76, Cep78, Cetn2, Ckap5, Clasp1,
Cpap, Csnk1d, Csnk1e, Dctn1, Dctn2, Dctn3l1, Dync1h1, Dync1i2, Dynll1, Haus1, Haus4, Haus5, Haus6, Haus7, Haus8, Hsp90aa1, Mapre1, Mzt1, Mzt2, Nde1, Nedd1, Nek2l1, Ninl, Nme7, Odf2,
Ofd1, Pafah1b1, Pcm1, Pcnt, Plk1, Plk4, Ppp2r1a, Prkaca, Prkar2b, Sdccag8, Sfi1, Ssna1, Tuba1a, Tuba4a, Tubb4a, Tubb4b, Tubb5, Tubg1, Tubg2, Tubgcp2, Tubgcp3, Tubgcp4, Tubgcp5, Tubgcp6, Ywhae,
Ywhag
